Organism: Homo sapiens
Source: miEAA, GO Annotations indirect mature

microRNAs (1):
- hsa-miR-26b-5p

microRNA set: polysaccharide digestion (GO:0044245)
